C5orf27
Homo sapiens, miEAA, NPInter mature

microRNAs (14):
hsa-miR-188-3p hsa-miR-18a-3p hsa-miR-18b-3p hsa-miR-2054 hsa-miR-301a-3p hsa-miR-301b-3p hsa-miR-3129-5p hsa-miR-3163 hsa-miR-342-3p hsa-miR-365a-3p hsa-miR-454-3p hsa-miR-605-5p hsa-miR-636 hsa-miR-888-3p
